# formation of radial glial scaffolds

Organism: Gallus gallus
Source: Gene Ontology annotations
Aspect: biological process
Evidence codes: IEA electronic annotation

The formation of scaffolds from a radial glial cell. The scaffolds are used as a substrate for the radial migration of cells.

Genes annotated directly (1):
- ARL13B (ADP ribosylation factor like GTPase 13B): involved in, IEA

Identifier: GO:0021943
Parent terms: is a cell morphogenesis; part of hindbrain radial glia guided cell migration
